PMC5794831 F1
Homo sapiens, Enrichr library PFOCR Pathways 2023

Study: PMC5794831
Set type: genes read from a pathway figure of a published paper
Resource: https://pfocr.wikipathways.org/

Genes (25):
- BCR (BCR activator of RhoGEF and GTPase)
- LTBR (lymphotoxin beta receptor)
- SYK (spleen associated tyrosine kinase)
- TRIM2 (tripartite motif containing 2)
- TNF (tumor necrosis factor)
- BLNK (B cell linker)
- TRAF6 (TNF receptor associated factor 6)
- TRAF3 (TNF receptor associated factor 3)
- TRAF2 (TNF receptor associated factor 2)
- LAT (linker for activation of T cells)
- CD14 (CD14 molecule)
- CNTF (ciliary neurotrophic factor)
- LYN (LYN proto-oncogene, Src family tyrosine kinase)
- TIRAP (TIR domain containing adaptor protein)
- LTB (lymphotoxin beta)
- LBP (lipopolysaccharide binding protein)
- XIAP (X-linked inhibitor of apoptosis)
- BTK (Bruton tyrosine kinase)
- TLR4 (toll like receptor 4)
- RELB (RELB proto-oncogene, NF-kB subunit)
- LTA (lymphotoxin alpha)
- TRADD (TNFRSF1A associated via death domain)
- NGF (nerve growth factor)
- ATM (ATM serine/threonine kinase)
- CD40 (CD40 molecule)
